Relations of Homo sapiens PUM2 in MSigDB transcription factor motif sets, through Pathway Commons

PUM2 has its expression controlled by AR; CEBPA; DBP; FOXA1; FOXD1; GATA1; GATA6; KAT2B; NF1; NR1H3; NR3C1; PAX8; RXRB; TEF; ZHX2.